microRNA set: GAGAUGA
Species: Gallus gallus
Database: miEAA, miRBase Seed family mature

microRNAs (4):
- gga-miR-1721
- gga-miR-143-3p
- gga-miR-6595-5p
- gga-miR-6632-5p
